Organism: Homo sapiens
Source: DSigDB
Evidence: ChEMBL activity

Targets (8):
- CYP2C19 (cytochrome P450 family 2 subfamily C member 19)
- CYP1A2 (cytochrome P450 family 1 subfamily A member 2)
- TLR9 (toll like receptor 9)
- TLR7 (toll like receptor 7)
- CYP3A4 (cytochrome P450 family 3 subfamily A member 4)
- EHMT2 (euchromatic histone lysine methyltransferase 2): Potency 25118.9 nM
- CYP2C9 (cytochrome P450 family 2 subfamily C member 9)
- CYP2D6 (cytochrome P450 family 2 subfamily D member 6 (gene/pseudogene))

Compound: chloroquine
